HOXC4 (homeobox C4)
Homo sapiens, ChEA3 tissue library, osteoblast

Content: genes co-expressed with the factor in samples of this tissue

Co-expressed genes (298):
HOXC6, HOXC10, HOXC5, HOXA4, HOXC9, HOXA5, FST, HOXC8, SKAP2, HOXA7, HOXA3, ICAM2, HOXA1, ADAMTS16, SH3TC1, HOXA2, CCL28, HOXD8, CD68, HOXA9, DOK1, F8, SRGAP1, OSBPL3, SH3BGR,
ISLR2, ECM1, NECTIN4, RP11-834C11.12, PPFIA4, BARX1, PARP3, TBX15, HCG4, HOXA6, CFAP96, HK2, SEMA3C, FBLN7, MYPN, RIPK3, RERGL, KCNS1, HLA-DPA1, NRN1, SLC2A3, STXBP1, BHLHE40, NFASC, LHX9,
CCDC89, EGFLAM, DLX3, VWA1, KCNC4, CYP4F35P, CCN5, FGF7P1, TIMP3, GTF2IP13, HLA-DPB1, GOLM1, AC009336.19, MYO18A, ROS1, CCDC74A, FGFR1, AC098614.2, SYT7, ZNF23, RAC2, SNHG28, HOXD3, ANKRD30BP1, DEPP1,
ANKRD37, ANKRD20A5P, IGFBP3, PFKL, PPP1R3B, SLC38A5, GYS1, LBP, RP11-568K15.1, SLC27A1, SRPK3, CD4, FRMPD4, CASP8, ACSS3, BAIAP2L1, NRXN2, TBC1D2, GTF2IP20, TRAM2, RPS20P22, MTND2P28, PDK1, GPR146, VEGFA,
ARLN, GLB1L, CCN6, BNIP3, PLOD2, DUXAP8, SPEF2, APOL1, RPH3AL, STK4, MAFIP, CTSZ, BMPER, CRMP1, AC145212.2, VEGFC, SPAG4, PTTG1IP, CARS2, GBE1, SPAG17, APH1B, KCNA7, KLHL3, CCDC188,
LLNLF-176F2.1, SYNPO, GPER1, CA12, ZBTB38, FBXL2, MNMIP1, RASA2, ESYT3, PRR29, ZNF365, JADE1, PPP1R3G, BNIP3L, SACK1H, COMP, PAMR1, RP11-291L22.9, ADGRL4, ZMYND8, FAM157A, ALKBH5, PES1P2, CFAP99, FIBCD1,
TRH, FAM180A, S100B, POLM, AC016582.2, ALDOC, ATP2A3, LGALS8, SLC2A5, MTND1P34, KLHL2P1, DDO, KCTD11, SERPINE2, DOC2B, PCDHGA12, GPI, CABIN1, RNF185, RELN, PPP1R3E, ATP1A3, LA16C-60H5.7, MAPRE2, TEKT4P2,
PPP1R16A, ZNF395, FER1L4, HERC4, PIEZO1, PFKFB4, CTSB, WDFY2, KRTAP1-5, DCLK2, ERGIC1, RP11-274B21.2, CDA, KCP, RP11-757O6.6, DDX41, PRKY, PPL, HOXD4, ZFYVE28, NBEAP3, RHBDL2, EPB41L1, AL592183.1, LFNG,
KRT18P56, NLRP1, ENOSF1, HLA-G, ENO2, RP11-206L10.2, SLC1A1, ADCY4, ANKRD30B, CTB-60B18.22, CHST11, KDM3A, MMP19, AL589743.1, CPED1, ZNF432, ZNF117, FGF2, RP11-231C14.4, LXN, MXI1, SYT12, NPIPB3, DPP7, RPL23AP30,
POFUT4, HLA-DQB1, RP11-474D14.2, SCN8A, NT5E, VEGFB, NPIPA7, RHOT1P1, GFRA1, NRP1, VKORC1, IQCJ, MROH1, DUXAP9, HLA-J, PORCN, EGLN1, NMNAT2, SLC14A1, ANPEP, ZNF274, SLC16A3, TRIM66, DYNLT3, SNAPC1,
TCP11L1, MTCYBP7, GPR157, RP11-496I2.5, ERO1A, RP11-34P13.16, NTF4, XYLT2, HTR6, KCNK15, PLAT, TNFSF18, ITPR3, NBPF6, FEM1AP2, PCOLCE2, CENATAC, TG, SCAND2P, ADPRHL1, RCN1P2, SLC6A6, RP11-1G11.2, LINC01347, RP11-803A13.1,
IRX3, AC104650.1, IL13RA2, SFRP4, KDM4C, MAPK3, C14orf132, RBM22P3, F3, LRP2BP, AJM1, STAC, TMEM144, SGIP1, ISLR, SVIL, RAPGEF3, SPATA20, STK35, ESR1, EGR2, C3orf18, SPDYE5
